Compound: MOPERONE
Species: Homo sapiens
Database: Probes & Drugs

Targets (4):
- DRD1 (dopamine receptor D1): biochemical pActivity 5.92
- DRD3 (dopamine receptor D3): biochemical pActivity 9.5
- DRD2 (dopamine receptor D2): biochemical pActivity 9.0; cellular pActivity 9.08
- DRD4 (dopamine receptor D4): biochemical pActivity 8.14
